growth factor complex
Homo sapiens, Harmonizome dataset COMPARTMENTS Text-mining Protein Localization Evidence Scores

A protein complex that has growth factor activity. (Gene Ontology, GO_0036454)

Set type: cellular component
Association: protein-cellular component associations from automated text-mining of biomedical literature
Measurement: association by text-mining

Genes (117):
IGFBP3, IGF1, IGFBP2, IGFBP1, IGFALS, GHR, IGFBP5, IGFBP6, IGF2, INS, IGFBP7, PAPPA, IGFBP4, IGF1R, PAPPA2, GH1, PTH, INSR, LEP, SHBG, IGF2R, GHRH, TGFB1, VEGFD, HTRA1,
CCN1, IRS1, IGFBPL1, BGLAP, KLK3, CCN2, SST, SULT2A1, MS4A1, FCGR1A, GHRL, CCN6, FGF2, CCN3, ADAM12, GNRH1, GCG, PAEP, SEBOX, MSTN, LRP5, FGF7, AKT1, M6PR, ESR1,
SIGLEC6, CCN4, IL1B, LRRC70, CRIM1, IL6, PRL, MYOG, IER5L, ALB, CCN5, ALPG, ALPL, ALPP, IFI30, RNASEH2A, ANGPTL5, TNF, POMC, FGF1, IRS2, ZNF84, TGFB2, CSH1, CSH2,
NME1, CRP, FSHR, TF, TTR, FN1, CSN1S1, OBSL1, FST, TRIP12, KLHL21, CCDC8, ORM1, ANGPT4, PLG, TP53, BHMT, PGF, BMP7, PGR, TIMP1, NPY4R, GDF11, STAT5B, PDGFB,
SYDE1, CHRD, WT1, COL1A2, OSBPL5, IL15RA, CUL7, FBXO32, MIIP, TG, KLK1, PTEN, YIPF1, IL1A, EGFR, GBP5, CORIN
